# negative regulation of cation transmembrane transport

Organism: Bos taurus
Source: Gene Ontology annotations
Aspect: biological process
Evidence codes: IEA electronic annotation

Any process that stops, prevents or reduces the frequency, rate or extent of cation transmembrane transport.

Genes annotated directly (1):
- MMP9 (matrix metallopeptidase 9): involved in, IEA

Further genes annotated to more specific terms (17):
A0AAA9TJD5 KCNH2 CALM2 COMMD1 FKBP1A MCUB NEDD4 FKBP1B CBARP PLN UCP2 NEDD4L EPO IGF1 KCNRG SLC30A1 OSR1

Identifier: GO:1904063
Synonyms: down regulation of cation transmembrane transport; down-regulation of cation transmembrane transport; downregulation of cation transmembrane transport
Parent terms: is a negative regulation of monoatomic ion transmembrane transport; is a regulation of monoatomic cation transmembrane transport
Regulates: negatively regulates monoatomic cation transmembrane transport
Child terms with annotated genes: negative regulation of zinc ion transmembrane transport (1); negative regulation of potassium ion transmembrane transport (5); negative regulation of sodium ion transmembrane transport (4); negative regulation of calcium ion transmembrane transport (8)
